Organism: Mus musculus
Source: Enrichr library MGI Mammalian Phenotype Level 4 2024
Set type: genes associated with a phenotype
Resource: http://www.informatics.jax.org/

Genes (657):
Abcb10 Abi1 Acd Actb Acvr1 Acvr1b Acvrl1 Adam10 Adamts9 Adar Adgrg6 Adm Afdn Aifm1 Akap13 Akirin2 Alas2 Aldh1a2 Amn Angpt1 Ankrd11 Ankrd17 Ap1m1 Apc Apex1
Aph1a Arap3 Arf4 Por Arglu1 Arhgef7 Arid1a Arid2 Arid3b Arl13b Armh3 Arnt Ascl2 Atp2c1 Atp6v1h Atp7a Atrx Axin1 B4galt5 B4gat1 Bag1 Barx1 Bcar1 Bcas3 Bcl9l
Bcor Bicral BIRC8 Bmp10 Bmp4 Bmpr2 Bptf Braf Brca1 Brca2 Brd2 Brpf1 Bub1 C1galt1c1 C1qbp C2cd3 Cabin1 Calcr Capns1 Casc3 Casp8 Cbfb Ccdc134 Ccm2 Ccnc
Ccnf Cd2bp2 Cdc20 Cdh1 Cdh2 Cdh5 Cdk1 Cdnf Cenpa Cep120 Cep164 Cep20 Cert1 Cflar Chd7 Chd8 Chm Chmp5 Cimap3 Clspn Cnbp Col1a1 Col5a1 Col5a2 Colgalt1
Commd9 Cop1 Cops6 Coq7 Cox17 Cpap Cpox Crb2 Crebbp Creld1 Cripto Csde1 Csk Ctcf Ctdnep1 Ctnnal1 Ctnnb1 Cubn Cul4b Cxadr Dab2 Dad1 Dars1 Daxx Dcp1a
Ddb1 Ddrgk1 Ddx11 Ddx6 Dennd1a Denr Dhodh Diaph3 Disp1 Dlc1 Dap3 Dll1 Dll4 Dlx3 Dnaaf2 Dnajb6 Dnm1l Dot1l Dpm1 Dsp Dusp9 Dync2h1 Dync2i1 Dync2i2 Ebp
Ecsit Efemp2 Efnb2 Egfr Egln1 Ehmt1 Ehmt2 Eif4g2 Elf5 Eloa Elp1 Elp2 Emg1 Eng Enpp2 Ep300 Ep400 Epas1 Epb41l5 Epcam Ephb4 Epor Erbb2 Erbb3 Erbb4
Ercc6l Erg Ern1 ERVFRD-1 Esrrb Ets2 Etv2 Etv6 Exoc4 F3 Fadd Fancl Fbn1 Fbxl5 Fbxw11 Fbxw7 Fdft1 Fech Fen1 Fendrr Fgd5 Fgf13 Fgf16 Fgf8 Fgfr1
Fgfr2 Fhod3 Fitm2 Fkbp8 Fkrp Fktn Fli1 Flt1 Flt4 Fn1 Folr1 Fosl1 Foxa2 Foxf1 Foxh1 Foxo1 Frs2 Furin Fzr1 G6pdx Gabpb1 Gata1 Gata2 Gata3 Gata4
Gata6 Gatad2a Gch1 Gcm1 Gdi2 Gjb2 Gjc1 Glmn Glrx3 Cycs Gna13 Gng5 Got2 Gpr161 Grb2 Grhl2 Grk2 Gtf2i Gtf2ird1 Hacd2 Hand1 Hand2 Has2 Hbs1l Hcn4
Hdac1 Hdac7 Hes1 Hgs Hhex Hic1 Hif1a Hira HLA-DOA Hnrnpu Hsd17b7 Hsp90ab1 Hspb7 Hspd1 Htt Hus1 Huwe1 Icmt Ift122 Ift140 Ift172 Ift38 Ift46 Ift88 Ikbkb
Ikbkg Il11ra1 Ilk Immt Inpp5k Ipmk Isl1 Itga4 Itga5 Itgb1 Jag1 Jak2 Jarid2 Jph2 Jun Kat2a Kat7 Kcnh2 Kctd10 Kdm1a Kdm2b Kdm2a Kdm6a Kdm8 Kdr
KIAA0586 Kif20b Kif3a Kif3b Kif5b Kit Klf1 Klf2 Klf6 Kmt2a Kmt2b Kmt2d Kras Krit1 Lats2 Ldha Lefty2 Lemd2 Lemd3 Lhx1 Lias Lipt1 Lmbrd1 Lmo2 Lrp1 Bap1
Magoh Map2k1 Map2k4 Map2k5 Map3k20 Map3k3 Map3k7 Map4k4 Mapk1 Mapk14 Mapk7 Mau2 Mbd4 Mdfi Mdm4 Mecom Mecr Med1 Med12 Med23 Med24 Mef2c Meis1 Men1 Mesp1
Mesp2 Met Mib1 Mixl1 Mlst8 Mgat1 MORC2 Mpc2 Mpi Mre11a Msgn1 Mterf3 Mthfd1 Mthfd1l Mtor Mycn Myh6 Myh7 Myh9 Myl7 Myo18b Myocd Nckap1 Ncoa6 Ncstn
Ndufa5 Ndufb8 Nf1 Nfe2l1 Nhlrc2 Nipbl Nkx2-5 Noa1 Myc Notch1 Notch2 Npm1 Nr2f2 Sf1 Nr5a2 Nr6a1 Nrg1 Nrp1 Nsd1 Nsdhl Numa1 Numb Nup133 Opa1 Osr1
Otulin Otx2 Ovol2 P3h2 P4ha1 Pagr1a Pak4 Palb2 Pard3 Pax3 Paxip1 Pdcd10 Pdgfra Pdia3 Pdpk1 Pdss2 Peg10 Pgap2 Phgdh Phox2b Pigl Pik3ca Pinx1 Pip5k1c Pisd
Pitrm1 Pkn2 Pkp2 Plcg1 Plod2 Plod3 Plpp3 Pmm2 Pnn Pnp Pnpla6 Pofut1 Pofut2 Poglut1 Pold1 Polr2m Pomt1 Pomt2 Pparg Ppp1r2 Ppp1r35 Ppp2ca Ppp3r1 Ppp4c Prdm1
Prkar1a Prkci Prkcsh Pkd2 Procr Ptbp1 Ptch1 Pten Ptk2 Ptpn11 Ptpn12 Ptpn23 Ptprb Ptprj Pxn Qki Rab1a Rab23 Rac1 Rad17 Rad51d Rad54l2 Rad9a Raf1 Rapgef1
Rapgef2 Rasa1 Rasip1 Rb1 Rbl2 Rbm15 Rbm24 Rdh10 Reck Rere Rest Rev3l Rhbdf1 Rheb Rictor Rnaseh1 Rnaseh2c Rnf111 Rnf2 Rnf7 Rpl5 Rps24 Rraga Rspo3 Rtel1
Rttn Runx1 Ryr2 S1pr1 S1pr4 Scn5a Sec23a Sec24d Sema5a Senp2 Sephs1 Septin11 Septin9 Serpinh1 Set Setd1b Setd2 Setd5 Shc1 Shox2 Slc20a1 Slc25a19 Slc25a32 Slc25a37 Slc2a1
Slc30a1 Slc31a1 Slc34a2 Slc39a4 Slc8a1 Smad1 Smad2 Smad5 Smarca4 Smarcd3 Smc6 Smg1 Smn1 Smo Smyd1 Snx13 Socs3 Sos1 Sox17 Sox9 Sp1 Spint1 Spint2 Sqle Srd5a3
Srf Stil Stip1 Stk11 Strap Sufu Sumo2 Supv3l1 Surf1 Suz12 T Tab2 Tacc3 Taf4 Tal1 Tax1bp1 Tbx2 Tbx20 Tbx3 Tbx4 Tbx5 Tbx6 Tcf7l1 Tctn3 Tdg
Tead1 Tek Telo2 Tenm4 Tet1 Tfam Tfap2c Tfdp1 Tgfbr1 Tgfbr2 Thbd THUMPD3-AS1 Tjp1 Tln1 Tmed2 Tmem100 Tmem70 Tmod1 Tnnt2 Tnrc6a Toe1 Tonsl Tpm1 Trim28 Trim71
Trip12 Trp53 Trub2 Tsc1 Tsc2 Ttbk2 Ttn Txn2 Txnrd1 Txnrd2 Uba5 Ube2n Ubp1 Ubr4 Ubr5 Ufl1 Uhrf1 Unc5b Usp22 Vcam1 Vcan Vcl Vegfa Vhl Vps33b
Vps4b Wasf2 Wasl Wdr1 Wdr19 Wdr35 Wdr4 Wdr48 Wdr83 Wls Wnk1 Wnt3 Wnt3a Wrap53 Xbp1 Xist Xrcc2 Xrcc3 Yap1 Ythdc1 Zeb2 Zfp148 Zfp36l1 Zfp553 Zfpm1
Zfpm2 Zfx Zic2 Zmiz1 ZNF274 Sp2

Set: Embryonic Lethality During Organogenesis, Complete Penetrance MP:0011098
